# epileptic encephalopathy

Organism: Homo sapiens
Source: Harmonizome dataset HPO Gene-Disease Associations
Set type: phenotype
Association: gene-phenotype associations by mapping disease genes to disease phenotypes
Measurement: association by data aggregation

Genes (18):
- BOLA3 (bolA family member 3)
- CHD2 (chromodomain helicase DNA binding protein 2)
- DOCK7 (dedicator of cytokinesis 7)
- GABRA1 (gamma-aminobutyric acid type A receptor subunit alpha1)
- GNAO1 (G protein subunit alpha o1)
- HCN1 (hyperpolarization activated cyclic nucleotide gated potassium channel 1)
- MEF2C (myocyte enhancer factor 2C)
- NECAP1 (NECAP endocytosis associated 1)
- NRXN1 (neurexin 1)
- PIGA (phosphatidylinositol glycan anchor biosynthesis class A)
- ROGDI (rogdi atypical leucine zipper)
- SCN8A (sodium voltage-gated channel alpha subunit 8)
- SLC13A5 (solute carrier family 13 member 5)
- SLC35A2 (solute carrier family 35 member A2)
- STXBP1 (syntaxin binding protein 1)
- SYNGAP1 (synaptic Ras GTPase activating protein 1)
- TBC1D24 (TBC1 domain family member 24)
- TWNK (twinkle mtDNA helicase)

Link: http://compbio.charite.de/hpoweb/showterm?id=HP:0200134
